# hydatidiform

Organism: Homo sapiens
Source: Harmonizome dataset GeneRIF Biological Term Annotations
Set type: biological term
Association: gene-biological term associations from literature-supported statements describing functions of genes
Measurement: association by literature curation

Genes (36):
CDKN1C EPOR EPO PCBP1 ADA PSMB9 ADAM12 SOX2 LEPR NLRP7 MIR518B EGFR FUT4 EBAG9 PSCA CGB3 KIT PPM1A ERBB2 INSR CRP FLT1 CDH1 ITGB1 ASCL2
KHDC3L MIR517B IDO1 NME1 TP53 VEGFA MIR517A BCL2 PTEN MMP2 CAT
